Disease: SCGN-related severe early-onset hereditary ulcerative colitis
Species: Homo sapiens
Database: Orphanet rare diseases and associated genes
Identifier: ORPHA:714481
Parent terms: is a Rare non-syndromic inflammatory bowel disease

Associated genes (1):
- SCGN (secretagogin, EF-hand calcium binding protein): disease-causing germline mutation(s) (loss of function), PMID:31663849
